# thermotolerance: increased

Organism: Nakaseomyces glabratus CBS 138
Source: Candida Genome Database phenotype annotations

The ability to survive a period of exposure to extremely high temperature (heat shock).

Genes whose perturbation gives this phenotype (2):
- NTH1: null, haploid, classical genetics, Grows better at 42 deg than does wild type PMID:39853120
- SLT2 (mitogen-activated serine/threonine-protein kinase SLT2): overexpression, haploid, classical genetics, growth at 41 degrees C PMID:20214686
